# Morphological central nervous system abnormality

Organism: Homo sapiens
Source: Human Phenotype Ontology gene annotations
Further genes annotated only to more specific terms: 2966

A structural abnormality of the central nervous system.

Genes with this phenotype in their diseases (68):
- NME5 (NME/NM23 family member 5): Primary ciliary dyskinesia (ORPHA:244, occasional)
- DNAH11 (dynein axonemal heavy chain 11): Primary ciliary dyskinesia (ORPHA:244, occasional)
- DNAAF1 (dynein axonemal assembly factor 1): Primary ciliary dyskinesia (ORPHA:244, occasional)
- DNAH5 (dynein axonemal heavy chain 5): Primary ciliary dyskinesia (ORPHA:244, occasional)
- RSPH4A (radial spoke head component 4A): Primary ciliary dyskinesia (ORPHA:244, occasional)
- CFAP300 (cilia and flagella associated protein 300): Primary ciliary dyskinesia (ORPHA:244, occasional)
- DNAI2 (dynein axonemal intermediate chain 2): Primary ciliary dyskinesia (ORPHA:244, occasional)
- CPLX1 (complexin 1): Wolf-Hirschhorn syndrome (OMIM:194190, 33%)
- KANSL1 (KAT8 regulatory NSL complex subunit 1): Koolen-de Vries syndrome (OMIM:610443, frequent)
- RSPH9 (radial spoke head component 9): Primary ciliary dyskinesia (ORPHA:244, occasional)
- ODAD1 (outer dynein arm docking complex subunit 1): Primary ciliary dyskinesia (ORPHA:244, occasional)
- NSDHL (NAD(P) dependent 3-beta-hydroxysteroid dehydrogenase NSDHL): CHILD syndrome (ORPHA:139, occasional)
- FGFRL1 (fibroblast growth factor receptor like 1): Wolf-Hirschhorn syndrome (OMIM:194190, 33%)
- MCIDAS (multiciliate differentiation and DNA synthesis associated cell cycle protein): Primary ciliary dyskinesia (ORPHA:244, occasional)
- ALG12 (ALG12 alpha-1,6-mannosyltransferase): ALG12-CDG (ORPHA:79324, frequent)
- DAW1 (dynein assembly factor with WD repeats 1): Primary ciliary dyskinesia (ORPHA:244, occasional)
- BMP4 (bone morphogenetic protein 4): microphthalmia with brain and digit anomalies (OMIM:607932)
- DNAJB13 (DnaJ heat shock protein family (Hsp40) member B13): Primary ciliary dyskinesia (ORPHA:244, occasional)
- CFAP298 (cilia and flagella associated protein 298): Primary ciliary dyskinesia (ORPHA:244, occasional)
- RPGR (retinitis pigmentosa GTPase regulator): Primary ciliary dyskinesia (ORPHA:244, occasional)
- CFAP221 (cilia and flagella associated protein 221): Primary ciliary dyskinesia (ORPHA:244, occasional)
- RSPH3 (radial spoke head 3): Primary ciliary dyskinesia (ORPHA:244, occasional)
- NSD2 (nuclear receptor binding SET domain protein 2): Wolf-Hirschhorn syndrome (OMIM:194190, 33%)
- DNAH9 (dynein axonemal heavy chain 9): Primary ciliary dyskinesia (ORPHA:244, occasional)
- OFD1 (OFD1 centriole and centriolar satellite protein): Primary ciliary dyskinesia (ORPHA:244, occasional)
- CCDC40 (coiled-coil domain 40 molecular ruler complex subunit): Primary ciliary dyskinesia (ORPHA:244, occasional)
- STK36 (serine/threonine kinase 36): Primary ciliary dyskinesia (ORPHA:244, occasional)
- DNAAF5 (dynein axonemal assembly factor 5): Primary ciliary dyskinesia (ORPHA:244, occasional)
- NEK10 (NIMA related kinase 10): Primary ciliary dyskinesia (ORPHA:244, occasional)
- ERCC4 (ERCC excision repair 4, endonuclease catalytic subunit): xeroderma pigmentosum group F (OMIM:278760, occasional)
- CCNO (cyclin O): Primary ciliary dyskinesia (ORPHA:244, occasional)
- ODAD3 (outer dynein arm docking complex subunit 3): Primary ciliary dyskinesia (ORPHA:244, occasional)
- SPEF2 (sperm flagellar and cilia associated 2): Primary ciliary dyskinesia (ORPHA:244, occasional)
- FOXJ1 (forkhead box J1): Primary ciliary dyskinesia (ORPHA:244, occasional)
- HYDIN (HYDIN axonemal central pair apparatus protein): Primary ciliary dyskinesia (ORPHA:244, occasional)
- DNAH7 (dynein axonemal heavy chain 7): Primary ciliary dyskinesia (ORPHA:244, occasional)
- LETM1 (leucine zipper and EF-hand containing transmembrane protein 1): Wolf-Hirschhorn syndrome (OMIM:194190, 33%)
- RAI1 (retinoic acid induced 1): Potocki-Lupski syndrome (OMIM:610883)
- DRC1 (dynein regulatory complex subunit 1): Primary ciliary dyskinesia (ORPHA:244, occasional)
- LRRC56 (leucine rich repeat containing 56): Primary ciliary dyskinesia (ORPHA:244, occasional)
- ODAD4 (outer dynein arm docking complex subunit 4): Primary ciliary dyskinesia (ORPHA:244, occasional)
- SPAG1 (sperm associated antigen 1): Primary ciliary dyskinesia (ORPHA:244, occasional)
- FLCN (folliculin): Potocki-Lupski syndrome (OMIM:610883)
- DNAI1 (dynein axonemal intermediate chain 1): Primary ciliary dyskinesia (ORPHA:244, occasional)
- DNAL1 (dynein axonemal light chain 1): Primary ciliary dyskinesia (ORPHA:244, occasional)
- ODAD2 (outer dynein arm docking complex subunit 2): Primary ciliary dyskinesia (ORPHA:244, occasional)
- CFAP74 (cilia and flagella associated protein 74): Primary ciliary dyskinesia (ORPHA:244, occasional)
- DNAH1 (dynein axonemal heavy chain 1): Primary ciliary dyskinesia (ORPHA:244, occasional)
- TTC12 (tetratricopeptide repeat domain 12): Primary ciliary dyskinesia (ORPHA:244, occasional)
- DNAAF3 (dynein axonemal assembly factor 3): Primary ciliary dyskinesia (ORPHA:244, occasional)
- WHCR (Wolf-Hirschhorn syndrome): Wolf-Hirschhorn syndrome (OMIM:194190, 33%)
- NME8 (NME/NM23 family member 8): Primary ciliary dyskinesia (ORPHA:244, occasional)
- ZMYND10 (zinc finger MYND-type containing 10): Primary ciliary dyskinesia (ORPHA:244, occasional)
- GAS2L2 (growth arrest specific 2 like 2): Primary ciliary dyskinesia (ORPHA:244, occasional)
- MTHFR (methylenetetrahydrofolate reductase): Homocystinuria due to methylene tetrahydrofolate reductase deficiency (ORPHA:395, very frequent)
- DNAAF19 (dynein axonemal assembly factor 19): Primary ciliary dyskinesia (ORPHA:244, occasional)
- RSPH1 (radial spoke head component 1): Primary ciliary dyskinesia (ORPHA:244, occasional)
- BRWD1 (bromodomain and WD repeat domain containing 1): Primary ciliary dyskinesia (ORPHA:244, occasional)
- DNAAF11 (dynein axonemal assembly factor 11): Primary ciliary dyskinesia (ORPHA:244, occasional)
- CTBP1 (C-terminal binding protein 1): Wolf-Hirschhorn syndrome (OMIM:194190, 33%)
- DRC2 (dynein regulatory complex subunit 2): Primary ciliary dyskinesia (ORPHA:244, occasional)
- DNAAF4 (dynein axonemal assembly factor 4): Primary ciliary dyskinesia (ORPHA:244, occasional)
- CCDC39 (coiled-coil domain 39 molecular ruler complex subunit): Primary ciliary dyskinesia (ORPHA:244, occasional)
- DNAAF2 (dynein axonemal assembly factor 2): Primary ciliary dyskinesia (ORPHA:244, occasional)
- CLXN (calaxin): Primary ciliary dyskinesia (ORPHA:244, occasional)
- DNAAF6 (dynein axonemal assembly factor 6): Primary ciliary dyskinesia (ORPHA:244, occasional)
- DRC4 (dynein regulatory complex subunit 4): Primary ciliary dyskinesia (ORPHA:244, occasional)
- SATB2 (SATB homeobox 2): SATB2-associated syndrome due to a chromosomal rearrangement (ORPHA:251028, occasional)

Identifier: HP:0002011
Synonyms: Abnormality of the central nervous system; Morphological abnormality of the central nervous system; Morphological abnormality of the CNS
Parent terms: is a Abnormal nervous system morphology
Child terms with annotated genes: Abnormal pyramidal tract morphology (71); Abnormal spinal cord morphology (325); Abnormality of neuronal migration (501); Alzheimer disease (9); Abnormal cerebrospinal fluid morphology (687); Aplasia/Hypoplasia involving the central nervous system (2011); Atrophy/Degeneration affecting the central nervous system (931); Abnormal meningeal morphology (189); Abnormal CNS myelination (464); Unusual CNS infection (125); Abnormal brain morphology (2809); Abnormal subarachnoid space morphology (104); Central nervous system cyst (234); Central nervous system axonal spheroid (1); Neoplasm of the central nervous system (179); Abnormal neural tube morphology (319)
